Kdm6a (lysine (K)-specific demethylase 6A)
Mus musculus, ChIP-Atlas target genes

Method: ChIP-seq peaks within 1 kb of the transcription start site, averaged over public experiments; at most 1,000 genes are listed

Genes ranked by mean peak score (1000):
Fyco1, Asmt, Mrpl44, Banp, Sspn, Cpsf1, Oasl1, Opa1, Pemt, Uspl1, Sfi1, Kmt2a, Ap1g1, 9430015G10Rik, Kctd5, Krr1, Hjurp, A730008H23Rik, Unk, Supt7l, Slc4a1ap, Sugct, Mplkip, Cnot10, Dpp9,
Eif1ad, Banf1, Yipf2, Timm29, Rab33b, Chmp4b, Gtf2h4, Calcoco1, Dhx33, Nup54, Fbxo15, Slc39a3, Mrpl21, Ighmbp2, Stx16, Lcorl, Ube2j2, Usp30, Sympk, Foxa3, Zfp408, Zdhhc6, Vti1a, Taco1, Dynlt2a2,
Dynlt2a3, Txnl4b, Dhx38, Nup153, Vcpip1, Ap2m1, Ddost, Phf13, Rexo4, Dffb, Cep104, Nudt13, Slc39a13, Snrpd3, Gucd1, Btrc, Btbd8, Trp53rkb, Tada3, Arpc4, Srek1ip1, Cwc27, Chordc1, Dcp1a, Tmem43,
Chchd4, Srp19, Mtg1, Dus1l, Ndufb3, Hycc2, Pex3, Adat2, Rpia, Ints9, Hmbox1, Zscan22, Nsfl1c, Tmem101, Flad1, Pprc1, Ccdc57, Tmem94, Dcaf10, Eif4e2, Nme1, Ncln, Rad54l2, Oga, Klhdc4,
Tcte3, Drg2, Phb1, Uba5, Acad11, Gid4, M6pr, Dync1i2, Ermardl2, Ppip5k2, Gin1, Fam53c, Dpy19l4, Crebl2, Prcc, Ermardl1, Nol8, Cenpp, Srrm2, Usp48, Mrpl39, Nuf2, Bnip3, Tyw5, Maip1,
Sde2, Cstf2t, Mmachc, Ccdc163, Mrpl30, Mitd1, St3gal2, Otud7b, Rev1, Katnal1, Pcid2, Cul4a, Vps52, Rps18, Tmem115, Psma2, Mrpl32, Ints12, Gstcd, Wdr25, Wars1, Tfrc, Rttn, Usp5, Cdca3,
Sdhaf3, Bms1, Slc33a1, Psph, Cct6a, Ndufs1, Eef1b2, Mettl9, Nedd8, Gmpr2, Fam149b, Ecd, Tmem242, Smarcal1, Galk2, Cops2, Tbc1d7, Fra10ac1, Dmap1, Gpatch8, Erdr1x, 1700008O03Rik, Nop14, Grk4, Nutf2,
Desi2, Ift56, Mrpl1, Phf12, Itgb3bp, Efcab7, Smg7, Dffa, Zcchc8, Mrps31, Abcf2, Hbp1, Anapc5, Wnk1, Eif3f, Fam168a, Lsg1, Zfp668, Sharpin, Maf1, Mrpl3, Fam8a1, Psmg3, 5730455P16Rik, Nvl,
Fam227b, Dtwd1, Gspt1, Psmg1, Cwc22, Pih1d2, Nkapd1, Med23, Ddhd2, Sp2, Tatdn3, Nsl1, Ccdc91, Jund, Odc1, Ndufs7, Pnkd, Alkbh3, Fam185a, Ccdc146, Rrp15, Cacybp, Qtrt2, Ccdc191, Ptprf,
Ankrd40, Mtmr9, Rbbp5, Acp2, Tssc4, Mpp7, Ccdc124, Thrap3, Adss, Zfp189, Mrpl50, Stk25, Mtbp, Mrpl13, Rbm34, Dhodh, Wdr36, Wbp2, Rpl29, Prkci, Calm3, Sf3a3, Utp3, Ctdp1, Neurog1,
Abhd4, Tma16, Klhl20, Stau1, Man2c1, Mphosph10, Mcee, Snrnp27, Mlec, Pafah2, Tor1aip2, Tor1aip1, Rps19bp1, Nudcd3, Rgl2, Gtse1, Srsf2, Mfsd11, Ralbp1, 1110004F10Rik, Dad1, Ttc4, Ubr4, Morf4l1, Pknox1,
B4galt7, Ube3b, Kctd10, Snx27, Aak1, Ints14, Pierce2, Ccpg1, Rexo2, Haus6, Mkrn2, Ddx23, Scrib, Nedd4, Ift38, 1700037C18Rik, Rsbn1, Fbxo33, Chchd2, Nfxl1, Psip1, Ube2b, Clpb, Hdac2, Cltc,
Pdp1, Ahcyl1, Ssbp1, Sirt2, Nfkbib, Pcm1, Ormdl3, Ndel1, Invs, Erp44, Naa35, Tmem222, Ermard, Aamp, Tnpo3, Trp53rka, Hdlbp, AW549877, Lsm14b, Myl12a, Gtf3c3, Zfyve1, Rps7, Slc35b4, Isy1,
Ncbp2, Ncbp2as2, Klf11, Crocc, Derl1, Pfkm, Ilrun, Ywhag, Zfp646, Cdc16, Snx17, Eif2b4, Cluh, Akirin1, Znfx1, Mfn2, Cnpy3, Cfap20, Pdlim5, Tspan4, Psmf1, Mrps18c, Helq, Gtpbp2, Msh6,
Cep128, Gatb, Katnb1, Lrpprc, Tmem41b, Med6, Hemk2, Ttc13, Arv1, Zfp143, Smndc1, Ccz1, Ap3s2, Mrpl20, Slc25a3, Gadd45g, Agk, Zfp691, Specc1, Usp12, Rab29, Phf23, Mlf2, Cmc2, Cenpn,
Tbc1d10b, Mylpf, Nudcd1, Eny2, Smpd3, Nsa2, Gfm2, Prrg2, Nosip, Cyth1, Zfpl1, Cdca5, Ppm1l, Adpgk, Sec22b, Kif2c, Kdm3a, Pip5k1c, Mib2, Snrnp200, 1810024B03Rik, Gtf3c5, Brd10, Golga3, Utp15,
Ankra2, Tfeb, Rpe, Snw1, Nop16, Higd2a, Pdk1, Dnttip2, Tut1, Mkrn3, Vps51, Hsph1, Esyt2, Cnot1, Ppp1r11, Fem1a, Gsk3a, Acsf3, Cfap298, Tmem258, Fen1, Aplf, Fem1b, Crebrf, Smc3,
Ing3, Ttc41, Man1b1, Hsp90b1, Max, Serpini1, Pdcd10, Zcwpw2, Senp8, Myo9a, Azi2, Rangap1, Gatad2b, Sertad3, Swt1, Tsnaxip1, Ranbp10, Clec16a, Otud4, Mapk8, Cap1, Septin2, Ppp1cb, Birc6, Hemk1,
Zfp959, Nbr1, Brca1, Gatad2a, Cdc42se2, Rad23b, Zmat5, Uqcr10, Ric8b, Zfat, Scaf1, Map2k5, Sf3b2, Arf1, Lig4, Rpl37, Edem3, Ap2s1, Prmt6, Fbxw7, Susd6, Zfp219, Ndc1, Kbtbd8, Ddx56,
Nup133, Tpr, Odr4, Lman2, Ndufa12, Tpst2, Rab5a, Rab1a, Cic, 1110038F14Rik, Epb41, Commd2, Trub2, Zfp560, Sec11c, Pnpla8, Usp28, Brpf1, Dido1, Polr1b, Ptpn21, Pkd1, Ptcd2, Mrps27, Raly,
Smg8, Ripk2, Ankhd1, Ddx50, Dop1b, Mcoln1, Zfc3h1, Thap2, Abi2, Tars2, Ogfod1, Nudt21, Bcl2l12, Peli1, Mnat1, Mrpl48, Eif4e, Wasf1, Ifrd2, Cdc40, Ube2i, Zbtb45, Usp2, Tssk6, Ndufa13,
Ccser2, Ncdn, AU040320, Timm9, 2700049A03Rik, Rpn2, Mroh8, Cdc34, Brf2, Daam1, Shf, Cdk5rap1, Prdm10, Atg12, Ap3s1, Rbl2, Vipas39, Ahsa1, Senp1, Pcif1, Asxl1, Mpc2, Dcaf6, Pigq, Nup107,
Sphk2, Lonp1, Catsperd, Trmt1l, Cdca8, Airim, Rab5b, Pcbp1, Champ1, Crk, Tbl1xr1, Mex3c, Trip4, Rfx1, Atg10, Pkn2, Pdss1, N4bp2l2, Mtmr12, G3bp1, Yju2, Pabpc1, Mrpl40, Hira, Xpr1,
Bicd2, 2310057M21Rik, Wdpcp, Mdh1, Ppme1, C2cd3, Slc35e2, Stx18, Wdr20, Ifrd1, Gipc1, Tmem11, Mtch2, Xab2, Ppp2r3a, Pet100, Nlgn2, Eed, Tsga10, Uqcrh, Lrrc41, Dynlt1b, Ndufs3, Kbtbd4, Calr3,
Ppp6c, Fbxo48, Rdh14, Ccdc85c, Jarid2, Ccnt2, Ubqln4, Lamtor2, Wdr83os, Wdr83, Med17, Taf15, Syt3, Sun1, Plekhf2, Timm22, Snx16, Ndufaf1, Pim1, Pa2g4, Edc4, Setd5, Ublcp1, Ist1, Ndufa10,
Rnf185, Mtmr14, Ube4b, Rpgrip1l, Fto, Ppil3, Nif3l1, Sec13, Tigd5, Pou2f1, Sdccag8, Cep170, Zfp11, Usp22, Ctu1, Wapl, Cops8, Top3b, Atp5po, Klf10, Cant1, Nampt, Gmcl1, Strn, Ascc2,
Shoc2, Bbip1, Gid8, Yars1, S100pbp, Ralgapa2, Fbxw8, Zfp276, Vps9d1, Wrn, Purg, Setx, Exosc4, Ddx18, Trak2, Fastkd1, Fam98b, Armc1, Zfp729a, Anapc10, Abce1, Zmpste24, Fus, Rbbp6, Avl9,
Nabp1, Flcn, Eef1d, Cnot6, Psmb2, Trim41, Pop7, Ap5s1, Klf3, Nxt1, Zc3h18, Tepsin, Ndufaf8, Pus10, Ruvbl1, Pgrmc2, Tax1bp3, Emc6, Ep400, Rab5c, Ndufb1, Cpsf2, Cox18, Polr2l, Zfp335,
Bzw1, Canx, Timm21, Mrpl19, Kat6a, 1700030K09Rik, G3bp2, Rbm14, Napepld, Gm21992, Zfp738, Plag1, Tmem245, Thyn1, Acad8, Mars1, Tial1, Ube2n, Tbc1d14, Slc35e1, Osbpl8, Tmem123, Qrich1, Osbp, Rab14,
Ube2g1, Ccdc126, Zranb3, R3hdm1, Cnot4, Zc3h11a, Zbed6, Pcf11, Spink10, Rabac1, Fbxo38, Clptm1, Cpap, Prkaca, Tmem260, Serac1, Gtf2h5, Camsap1, Rnf6, Ino80b, Kmt2b, Gm2a, Uqcrfs1, Dnajb12, Actr2,
Mtch1, Wasl, Galnt10, Hnrnpa2b1, Cbx3, Zfp607b, H3c14, Cd164, Wdr53, Fbxo45, Zfp46, Ranbp2, Aasdh, Gpank1, Csnk2b, Dguok, Rnf149, Rita1, Ddx54, Fzr1, Naa38, Cyb5d1, Nmnat1, Lzic, Cpped1,
Sec61a1, Vkorc1l1, Fbxl15, Ubr5, Nr6a1, Ebag9, Tnrc6c, Ankrd13a, Siral2, Crtc1, Ccar2, Etfdh, 4930579G24Rik, Pole4, Get4, Trim37, Nprl2, Cyb561d2, 4833439L19Rik, Rpp30, Luc7l2, Zfp24, Eif2s2, Zfp664, Fau,
Ccdc92, Tbp, Faf1, Cul2, Arid3b, Orc4, Mbd5, Bard1, Rbm39, Zfp654, Usp35, Kctd21, Cggbp1, Scaper, Lrriq3, Fpgt, Picalm, BC005537, Sp1, Plaa, Rc3h1, Utp18, Nsun6, Mbtd1, Cyrib,
Arl5b, Sp4, Cdk5, Phf7, Bap1, Tubd1, Rps6kb1, H3f3a, Zfp277, Them4, Dock4, Pcgf5, Fbxo11, Rragc, Hsp90aa1, Slbp, Sesn1, Xpo1, Nt5c3, Uqcc6, Tpmt, Kdm1b, Mettl8, Dcaf17, Mrpl58,
Ing1, Map2k4, Fdps, Esrra, Mvb12a, Cbll1, Cbfa2t2, Rbm27, Bag6, Atxn7l3, Vps26a, Unc50, Nmt1, Coa5, Zbtb37, Sumo3, Nudt15, Sntb2, Clp1, Atrnl1, Adipor2, Gxylt1, Vrk1, BC003965, Tomt,
Lamtor1, Spg11, Hspa5, Tmem68, Tgs1, Eloa, Skic3, Arsk, Sertad2, Acsl1, Ptdss1, Mterf3, Rab22a, Gigyf2, Acaa2, Vps25, Ppp2ca, Baz1b, Ccp110, Pnpla6, Txnl4a, Naa12, B3galnt2, Ninj1, Tefm,
Prkab2, Nbeal1, Ciao3, Lactb2, Cops4, Amz2, Abhd13, Arl4a, Trpm7, Mttp, Zfp661, Tom1, Tuft1, Myl12b, Cabyr, Atp9b, Rcan1, Mtx1, Ndufv1, Bub3, Ost4, Polrmt, Atxn2l, Tle4, Rrbp1,
Ndst2, Nelfb, Timm13, Cdkn2aip, Antkmt, Erlin2, Zbtb2, Polr3b, Bicdl1, Mief1, Commd9, Slc18a1, Atp6v1b2, Mrpl49, Spcs3, Gtf2h3, Eif2b1, Usp8, Wdr12, Carf, Map2k7, Paxip1, Akap19, Rapgef6, Ptp4a2,
Polk, Cert1, Zdhhc16, Exosc1, Mbd2, Mff, Acbd6, Pde6d, Cops7b, Nol12, Jrk, Ahctf1, Sel1l, Zfp119a, Suco, Fbxw11, Dnajc24, Llgl1, Zfp28, Phlpp1, Kifc5b, Serbp1, Fubp3, Vamp3, Git2,
Trmt10a, Wdr31, Fkbp3, Fam193a, Qtman, Bet1, Bod1, Wdr45b, Sar1a, Vcl, Aar2, Abhd2, Tmem127, Ciao1, Serf2, Snx3, Homer1, Snx8, Rnf38, Cand1, Zer1, H3c15, Trdmt1, Hic2, Rpl9
